Phenotype: enhanced coordination
Species: Rattus norvegicus
Database: Rat Genome Database, Mammalian Phenotype annotations
Description: improved ability to execute integrated movements of muscle
Identifier: MP:0003858
Parent terms: is a abnormal motor coordination/balance

Genes whose perturbation gives this phenotype (1):
- Oprl1 (opioid related nociceptin receptor 1): PMID:21184763
